Set: Squamous Cell Carcinoma
Species: Homo sapiens
Database: Harmonizome dataset DisGeNET Gene-Disease Associations
Description: A carcinoma that derives_from squamous epithelial cells. (Human Disease Ontology, DOID_1749)
Link: https://www.disgenet.org/browser/0/1/0/C0007137
Set type: disease
Association: gene-disease associations curated from genetic association studies
Measurement: genetic association by data aggregation from genome-wide association and other genetic association studies

Genes (2261):
CYP2R1, HSPA4, LHX3, SCGB1A1, ZMYND10, CDH13, LANCL1, GMNN, NINL, WNT10A, STMN1, MAP3K8, DCLRE1C, TFRC, MBD2, NOS2, IL17A, ASCL1, GCFC2, C1QBP, SEMA4A, TBL1XR1, SSR1, FETUB, RET,
MMP12, HSP90AA1, UBE2C, CLDN5, MKI67, GPNMB, LONP1, IL7, BMP4, LATS2, IFNGR2, MTFP1, MAP2K1, CHRM3, CYP3A5, IL16, RMDN2, NPRL2, PHB2, CD33, NOTCH3, LGR5, ART1, RHBDF1, SCAF11,
PSCA, ETFA, EDN1, POR, KLF7, AXL, CBL, CCNA1, MAGEA6, TMPRSS11E, RPS6KA2, SATB2, PEBP1, HDAC8, RAP1A, DOCK8, USP9X, ST13, DNAJB7, PER1, ETS2, TENT5C, EBF3, SFRP1, IRS4,
FABP5, HHLA2, CHAF1A, UCN, SLC17A9, KRT6A, PINX1, EIF4B, TGFBRAP1, CDKN1C, SMAD7, SEMA3C, MTDH, PTTG1, CKMT1A, CHL1, CYP2C8, GSTT1, RUNX3, TP73, LPA, MDM4, PGF, KDM4C, COL4A6,
MCC, PLCE1, TYMS, CDKN3, SPAM1, SLU7, MTHFR, STK33, EPHX1, PSMD4, TGFB2, HMGA2, MYEOV, TPP2, MAPK8, TCIM, IL22, KMT2D, SOD2, SERPINF1, CAPN2, FILIP1L, NOP53, NUCLEOLIN, CTSL,
ERCC5, S100A6, NCOA7, MECOM, LAG3, FCGR3B, WT1, E2F3, BUB3, INSR, EIF4EBP1, BCL2, MRPL13, MINDY4, GRP, HMGB1, TRAF3, CD44, WLS, SLC22A3, CUL2, AHSA1, PCBP2, AKR1C1, RPS6,
EIF4G1, OTUD7B, TMPRSS4, DAP, PRM3, PDE4DIP, NLRP3, METAP2, DMKN, DNMT3B, PKN2, LCORL, MT1M, FUS, ESR1, VIM, RAD51, BMPR1A, CENPF, FKBP4, EPS8, MCAT, GSTM2, RTL1, NPY,
PLG, PCSK6, CXCR3, PROM1, LDB1, BAK1, EIF4A3, PLCG1, ATF3, NFKB1, TGFA, LAMB3, VCX3A, IGFBP1, CDK2AP1, ST3GAL4, ZDHHC5, KRT5, MEPE, RTN4R, BDNF, PSEN1, IFITM2, FANCD2, HOXC6,
SPATA33, NKRF, CCNB1, CXCR2, LIPA, ME1, MGST1, SDC2, VEGFD, VDAC2, TUBB3, DKC1, ACTN4, COL7A1, AIM2, EMP1, PDX1, MGAM, MCM7, POLDIP2, ADH7, RNF113A, SLC52A2, ISG15, NTHL1,
CGGBP1, THBD, MTAP, KLK7, SPINK7, STAT6, RACK1, CCNL1, ZNF662, CLDN1, IL17D, KLK4, MGMT, TSPAN15, EPHA1, GSTK1, PHGDH, CNPY2, KRT14, SLC45A2, AHR, GATA4, MAPK9, IGFBP7, MYCL,
CD109, SLC17A8, TRIM21, ACKR2, KCNH1, ACE2, RALA, BECN1, MLANA, PSME3, PTPN2, NAA25, TPM4, HSF1, IL6R, IGF2BP3, SFTPD, NECTIN4, ORM1, PDLIM5, PIK3CG, DSP, UBA7, PRKAB1, MT1A,
TYR, CXCL13, PECAM1, EDNRB, ENG, INSM1, RPS6KB1, PGD, CASP8, KHDRBS1, SIPA1, HOPX, CEACAM6, RAB8A, NUPR1, KRT81, TGFBR2, AURKA, ICAM1, PDF, BIRC5, ALCAM, HOXA9, PDE4D, ANXA8,
LRFN2, NUSAP1, WRAP53, BCL10, WASF1, HSPG2, ALDH1A1, KIT, TPM1, PDE3B, VSNL1, FGFRL1, ADAM12, ANXA6, IL18, CERS6, AMBP, PSMD2, AKR1C2, FOXO1, KRT4, SFN, PKM, HRH1, PMEL,
CPOX, HERC2, PRDX1, CTCF, MACC1, NOTCH1, NSG1, MAGEC2, CDH3, DCC, RND3, HABP2, MLH1, LRIG1, PAX6, STAT1, PNO1, HGD, C5AR1, CEACAM1, POLI, ZFAND4, GADD45A, EPHA2, IFIT2,
MFGE8, CDSN, MUC21, IL24, S100A14, WNT5A, SOX4, DROSHA, AR, ATP6V0D1, PON1, GSK3B, IGF2, TRPM8, PPIA, AGER, NID1, CR2, PSENEN, PAK4, FOS, PRDM1, HS3ST2, PPARG, ROS1,
IFNG, MUC1, CD151, CD163, ASNS, CTCFL, CCL8, CYP26B1, DVL1, OPN1LW, BFSP1, ID2, HSP90B1, CSN2, UBASH3B, CFDP1, TRPM2, MCM4, FANCF, ATP7B, VRK1, FGF9, SGPP1, MARCKSL1, POMC,
ZNF396, ZEB2, NECTIN1, CT83, CDC25B, SFRP2, INS, ADAM8, API5, FOXQ1, GLIS1, CHKA, LIN28A, FOXN1, SKP1, SNAI2, IL27, MAP3K11, GPRC5A, ILK, SRPK1, AFAP1L2, LGALS9, TNFSF13B, DNAH11,
FGFR1, XRCC5, HOXA10, CRABP2, N4BP2L1, NFKBIA, ITGB3, PIN1, TLR7, SELP, CIB1, TLR3, SPP1, DDB2, CRTC2, CREB3L1, CAPN1, PTK2, TSC1, SMARCB1, HYAL2, XPC, EXO1, CCR5, PLA2G4A,
HOXA5, SHMT1, FOLH1, IDH1, MSI1, EIF4G2, PUDP, CDK4, TP63, DKK3, GSTA1, DCN, FAS, SLC5A8, ANKRD36B, PAK1, BMP7, FGF12, ARHGEF2, PRKAA1, EIF4A1, ALOX12B, OTUD4, ZNF410, FRZB,
PRDX3, FLG, TNKS2, H4C13, DHRS9, CLDN4, PLAT, NR4A1, SPARC, TP53BP2, PTP4A1, OVOL2, NEIL2, IL37, GEMIN2, MRGPRX4, CCT4, RABEP2, CYP26A1, PLEC, EGFL6, CCL5, SLC2A2, IFITM1, TNFRSF8,
KLF5, COXFA4L3, ZACN, GJA1, PTPRD, IFI16, BRMS1, GTF2H1, RAB40B, CD36, CORO1A, IL1A, QPCT, GBP2, CLPTM1L, IFNA13, STXBP4, KMT2B, FAT1, CMTM5, BRD4, CTNNB1, TMPRSS13, PTGER1, DSC2,
CEBPA, VTN, EGLN1, SEPTIN9, HDAC2, TAS2R38, BAX, CYP2E1, DCTN6, PCBP1, SOX9, MAGEA2B, KIR3DL1, ELF3, PTP4A3, RXRA, VAV3, STS, UCP1, AP4B1, NOB1, MMP10, CXCR5, TRIM14, SLC25A40,
MST1, SMARCA1, ALOX12, STC1, POM121, NF1, TFF1, PHEX, FGFBP1, NGB, PDGFRA, SENP3, ABCG8, CYP2A13, ZNF654, KCNH2, CCNE1, PKP2, FOXC2, CMA1, FLI1, AQP3, LIMS1, CASP1, GLI1,
HOXB7, ADH1C, RALY, CDC42EP3, CYP24A1, CEBPD, KRT40, SH3KBP1, ELAVL1, SMIM10L2A, PRSS55, GNA12, RBBP6, JUND, HOXA7, COX8A, BRF2, LGALS3BP, ZMAT3, NMT1, IRX1, LAT, FABP4, SAGE1, UBE2D3,
ANTXR2, SETD2, BEX1, SCT, DCAF4, HIF1A, SERPINB13, BAP1, CCND2, AZGP1, GLRX, TFEB, KRT13, EBAG9, HOXA11, KLK3, RASSF1, NCK1, PPL, CDK6, GGTLC3, HMGN2, SLC16A3, ARID1A, TAFAZZIN,
DDX3X, KISS1R, EZR, CYP4F3, GLS, ZNF189, TRAP, PLD2, CDK7, SOX17, PRKCD, RARRES1, KIF3B, DNMT1, RAD52, STAG1, MYH9, RORA, SCN1A, SELE, RASA1, MTOR, LDLR, CCND3, GATA5,
KAT5, RPS6KA3, NANOG, MPO, COL17A1, PCNA, NSD1, UCHL1, PMS2, MAP3K7, KDM4A, TMED7-TICAM2, EPHB2, WWOX, LRIG2, PHLPP1, KRT19, CTNND1, TGM2, LRP1B, CD34, DDX5, DUSP6, XRCC3, SIRT5,
MDC1, RRAS2, PMPCB, SYT1, CMPK1, COMT, CRYAB, H4C1, PDE3A, TBC1D9, FHIT, H4C5, DHRS4, PHLPP2, MT3, BCAM, EEF1D, PDXP, SDC1, HNRNPK, CDK2AP2, PHF21B, P2RX7, CD80, DAPK1,
EFNB2, TEP1, PAX1, HLA-A, GSTM3, TAGLN, TNFSF10, APC2, RHOA, F2R, SIRT2, PSIP1, CDKN2A, KIF5B, KCNK18, DEFB4A, FXR1, SENP5, SLC52A1, COX5A, RBPJ, AURKB, HAS2, NEDD8, NAPSA,
STPG4, GPR137, PRNP, RIPK2, SMUG1, ANXA1, OGFR, SUMO1, SLC12A9, ALK, ERBB4, MAL, TOMM40, CKS1B, H4C14, B2M, CCL21, MUC5B, GADL1, GSK3A, DSC3, GLI2, PRMT5, EIF6, BUB1B,
HPSE, BAG1, PLAUR, CDC6, CUL1, LIAT1, ADAR, KLK9, LASP1, WNT10B, CCAR2, CCN2, GCLM, LORICRIN, TNFRSF17, NOP2, CDC7, SYK, LGALS7B, NUDT1, HES1, NOLC1, MTNR1A, TGFBI, FGF3,
TCF7L2, KIF20B, INPP5A, VCAM1, MAGEB6, RAB3GAP1, ERCC4, SETD1A, MAP3K5, CD40LG, ATF4, EML4, RARG, STAT5A, IRF9, NCOA3, LSS, SOAT1, CD68, TYMP, RSF1, CHAD, RBMS3, SMAD4, ZEB1,
CMPK2, H4C6, LYNX1, RNASE3, MT-CO1, TMPRSS11A, GGT1, FLACC1, SLC67A1, KITLG, SERPINE1, CYP2D6, JUNB, MGLL, NRG1, TMPRSS6, FASN, TCF19, OGG1, PBX1, FOSB, VAV2, CHUK, ARRB1, SKIL,
TERT, CHRNA9, DDIT4, RUNX1, MTA1, KLRK1, USP22, EGR1, RIOX2, POSTN, NT5C2, MMP21, UMPS, CCNH, FSTL1, PRKCA, PTK6, CIP2A, CHEK1, CSNK2B, SLC5A5, TRPV1, LTA, ONECUT1, SFRP5,
SLCO1B1, NR1H2, FZD4, ITPKA, S100A9, SERPINB4, CHI3L1, EZH2, XRCC1, PIM1, LIN7C, RAD17, MAPRE2, BMP2, SLIT2, RASSF7, TACR3, SLPI, SAT1, GTSE1, BIRC2, ZNRD2, SIRT7, TLR9, ARHGEF12,
GPR55, MMP7, JUN, GATA3, ARMH1, GALNT3, GRB10, FAM3C, DACT2, CHEK2, PARD3, CD248, LZTS1, CTAG1B, COPS5, FGFR2, DCUN1D1, PEG10, HLA-DQA2, MTR, IRS1, ALDH2, CYB5D2, HMMR, UBA1,
ACTL6A, TNFRSF10A, DACT1, CD1C, CRK, ANXA9, SRSF1, PLIN2, TPI1, RNASE1, ZNF415, ADRB2, GPRC6A, SLC1A5, TBPL1, HCAR3, MYCBP2, NLK, CYP2B6, XPO1, HBEGF, CCNY, FGF13, ZNF750, CD1A,
PRRX1, SASH1, MAML2, INTS2, TCF21, TRIM59, PFKFB3, BRINP1, GAB1, DLEC1, NIPAL1, CTDSPL, CSF3, IL7R, NNAT, SP2, AGK, ALYREF, RACGAP1, JUP, KRT9, IGF1, ALDH7A1, BHLHE40, YWHAZ,
HOXC10, CTNNAL1, SLC22A1, NXT1, DDX56, FEV, CSMD1, LCN2, PSG2, HDC, AKT3, WNT7B, HOXB5, ZNF398, SLC6A4, MST1R, FDPS, SERPINB5, COL4A3, OCA2, NUP62, WDR77, FHOD1, CCR7, WNT11,
MIB1, TNFRSF9, U2AF1, AKR1B10, CD74, MSLN, HSD17B1, CDK2, BACH2, TMEM207, NT5E, PADI2, SNX3, NFATC3, PPARD, LGR4, IL2RB, DMBT1, BRD8, EIF4E, DEK, MAPK14, TMC8, DENND2D, TMC5,
RBP1, TMEM97, ITGB1, HMOX1, RPL14, MS4A1, LEMD1, KDM8, KDM2B, CNTN1, CTSC, FTH1, IRS2, BDP1, MMRN1, YAP1, WDR5, XK, CLDN2, AMTN, PIP, CD4, MET, RECK, ROCK1,
CXCL8, WNT3A, SERTAD1, TFDP1, BTK, ERBB3, DDR2, FOXA1, PRDX2, CDK1, GAB2, SATB1, APEX1, RBP2, NPR1, ESM1, RNF6, CXCL14, KCNH5, KRT6B, MAPK3, CHRNA4, RPS6KA5, FGF7, CUX1,
PTPN13, PER2, AQP1, SYTL2, STAT2, CTTN, CD47, SRC, UPP2, SIGLEC7, DEFB4B, TGFBR1, KIF2A, RBMX, TTF1, USP39, GRHL2, SMARCA4, PSMD7, ETV4, SMAD3, CDH2, NKX3-1, FUT1, CTLA4,
NRP1, CFAP251, CD24, GRK5, UVRAG, POLH, DEFB103A, IL32, RRM1, GHRHR, PRRT2, EMP3, RGL1, LTA4H, NAT1, WWTR1, SYBU, STING1, SLC16A4, JAG2, MIA2, UCP3, CDC42, H4C2, TWIST1,
MPLKIP, GDE1, CALCA, PAK2, E2F7, SHH, TBX20, ACLY, PIK3CD, PTGES, LGALS8, ARRB2, PTBP1, ETV1, SSTR1, SST, DSG2, HAND2, IGF1R, CCL1, MMP3, AREG, OSM, ADAM9, BCL2L1,
EPOR, RHOBTB1, SERPINE2, PTEN, PTGIS, CDC25C, TG, ANOS1, TMEM182, MAPK1, SLCO6A1, PTPN11, IL2RA, PFN2, MAGEA1, USF2, MAGEA2, RAP1GAP, MMP9, ANKRD11, ATR, MVK, ITGB4, DUSP1, PTMS,
AMACR, NPM1, NES, FANCA, NSUN2, IFNA17, PRSS2, IGFBP2, SFRP4, RRM2B, PIK3CA, RARA, CCT6A, CDA, GALC, DNAJC2, THBS1, SZRD1, HOXA1, FSCN1, LGR6, BIRC3, IGFBP5, EGF, ENO1,
STK11, EBP, RECQL4, HDGF, FGF2, TRAF1, TINCR, OPRM1, PTGS1, URI1, GDF10, CRISP2, LMLN, GEM, SET, KIR2DS1, HAL, CCDC6, EBNA1BP2, POT1, VIL1, BBC3, SNAP25, IKBKE, SERPINB2,
NSUN5, CHD1L, TCF3, EVPL, CUL3, CFL1, GSTM1, ZIC2, GPBAR1, MSH3, STMN3, PSMD9, RCHY1, CSF2, PARP1, CYP1A2, GNL3, SULT1A1, UGT1A10, IL3RA, PTPRJ, SOX2, PRG4, ADAM28, SHANK2,
BAD, KLK5, SLC12A2, KRT7, CEACAM3, VEGFA, DIABLO, TRIM27, SESN2, GAS6, SEMA3B, MSH6, NTSR1, ZMIZ1, SOS2, E2F1, MARCKS, IBSP, VSIR, MAPK7, DAB2, CSNK2A2, LIF, MMP19, RAP1B,
ARHGEF5, CXCL10, KDR, NEDD9, CX3CL1, CAGE1, LEPR, TRPC6, KCNG3, HLA-DRB1, ITGAM, ANP32B, ST6GAL1, TXNRD1, CTSK, NHERF2, NELL1, ARHGEF28, KDM5B, LCK, TGFB1, MRPL28, SAFB, ADAM17, ZNF185,
CXCR4, TCEAL1, ABCB6, SEM1, WNK1, RAB11A, KCNMB3, TCP1, RNASEL, NQO1, RAPH1, GSR, IL2, DPYD, DGKA, ITGB6, ERCC2, COMMD3-BMI1, CLDN7, MVD, CIITA, NDUFC2, DMP1, CLDN22, DPP4,
MMP1, GOPC, RARB, TCHP, H4C4, NAA10, RSPO1, SPZ1, IL17F, LOXL4, AKT2, BMP5, GGH, NR1H4, DDR1, IL6ST, EMD, PRDM2, IFIT1, PDGFRB, TFPI2, GCLC, RPS6KA1, RMDN1, SNAI1,
TWIST2, PDCD1, AGTR2, EPHA8, TRIM32, PPARA, BLM, MMP2, HPGDS, ATG5, CDC25A, CHKB, S100A4, TRAF6, FUT4, TIAM1, MMP13, DCTN4, ECRG4, HTATIP2, CLIC4, RELA, MAGEA12, TET2, CD276,
CYP1B1, ABCC3, CHGA, ENPEP, SLC5A1, CISH, OAS2, PTPN6, STIP1, PCDHGB6, PLXNA2, TTR, ANTXR1, REEP5, GDF15, CYLD, FGF4, THY1, TBX1, GTF2H5, S100A16, SLC6A8, DNM1L, BMI1, RBL1,
EXOC4, ID4, COL11A1, RHBDF2, DTNBP1, KIR3DL2, TNFSF13, RPS6KA4, SIRPA, APOBEC3A, BEX4, CD274, IFNA8, KDM6B, HLA-DQA1, TIMP3, HRAS, SMR3B, LGALS3, OSMR, HIC1, HSPB1, ANXA2, PITX1, WIF1,
MICB, RPE65, AKAP12, ZMYM4, AUNIP, HOXA2, GJB5, RAPGEF1, TESC, FURIN, NTRK2, GRIK2, COX7A2L, AZIN2, TLK1, FSD1, SYP, EPHB3, SLC39A6, PDCD7, SMAD1, TALDO1, STAT3, CTNNA1, MRC1,
LAMC2, RPSA, IL1RN, MCAM, H4C11, TPX2, CDKN1A, BRCA2, LEP, PTGDR, CDH1, POU5F1, RABEPK, EED, GPR87, BRDT, CIT, PDYN, NR0B2, NKX2-1, FOXP4, CFLAR, SIRT6, GSTP1, CEACAM5,
CDKN1B, TUG1, MC1R, MECP2, TICAM2, PAH, UPK2, CCNG2, ACE, MAGEA3, S100A2, CREBBP, IRF4, CYP2W1, MASP1, ACVR1, CETN3, RPS12, SPRR3, TPD52L2, ATP2A2, KIF14, PAEP, CCN1, HLTF,
GSTA4, EIF3A, SLC2A3, ETS1, H4C12, AKAP4, SART1, MLLT11, PLCH1, NDN, ID1, TYRP1, CYP27B1, HMGA1, VHL, ADAM15, PDCD4, DLX3, LBR, HSPA5, PGP, OVOL1, MAK16, CAMP, ACKR3,
LTBP4, EPAS1, CKAP4, IL9, KRT16, PIAS3, H4C3, LAMTOR2, PLCD1, IGSF1, SERPINB3, CRH, TNF, H4C15, HSPA9, EPCAM, ITGA5, H4C16, OTX1, OSR1, IRF7, TGM1, MMP8, GFAP, SMARCA2,
ATF2, H4C9, SGSM3, CD6, SMAD6, FKBP5, NUTM1, ARPC1B, CSNK2A1, MT1X, LATS1, SOX30, DPAGT1, SEC14L2, DEFB103B, MIF, IFNA2, ERCC1, HNRNPU, GNAS, EP300, MUC4, GPX4, RAB27B, NR3C1,
FBLIM1, FST, RETREG1, ALPK1, FERMT1, KLK10, AGT, CCL4, UBE3A, GSN, SPINK1, PTCH1, STIL, UBE2N, TNC, GLI3, SBNO2, PELP1, ANO1, TMED7, MLKL, PPP1R1B, FGFR3, FEZ1, GBP6,
HCAR2, SLC43A2, ITGA3, NCOA1, CIB2, PLAG1, SMPX, SFTA2, SOCS1, MSH2, FSD1L, ABCC1, GGCT, SLC12A3, SLK, DAG1, RB1, CLOCK, CXCL1, PROX1, MAPKAP1, NAB2, PHLDA3, MYO5A, CRIP3,
ADH5, F11R, SLC4A3, NHS, FN1, NCAM1, CDC73, HPGD, MIA, LTBP3, HMGN5, FUCA1, CKMT1B, GRK2, LIG4, PSMD10, SRSF5, LRP6, IGF2R, ABCG2, HLA-B, MYC, RXRG, PCBP4, PAG1,
DST, ACCS, REG1A, ANAPC10, PTAFR, SOX7, HBB, TSPAN31, ECE1, INHBA, IFIT3, JAK2, DES, CCL7, MRGPRX3, PRKRA, SRSF3, MUC16, IFIH1, BRAF, PAK6, PIGR, TNFRSF11A, RAB14, APP,
RALGDS, FOXP3, SLC2A4, TP53, CCL27, GHRH, HYAL1, SCARB1, DECR1, CELF1, NGFR, SEC16A, CLCA2, KLRC4-KLRK1, DSG3, COL18A1, CYP2C19, PLAGL1, HMGCR, RRAS, UCN3, CXCL9, SPAAR, GAPDH, ING5,
ITGA9, VAX1, NLRP2, TUSC2, ANXA5, ANP32A, FOLR2, AXIN1, VDR, FLT4, RFC2, SPIN1, CCND1, HHIP, MCL1, RRM2, MAP2, ADGRG1, IHH, HNRNPL, IL5, ENO2, RTN4, SMG6, STAT5B,
DLX4, GSDME, F2RL1, SMIM10L2B, KDM1A, ABCA4, ADH1B, HIPK2, MAD2L1, MKS1, ATRN, ATM, ARL6IP5, MDK, MT-ND2, DVL3, NOTCH4, TSPO, SOCS2, SMURF2, PAX8, SNED1, ESRRA, EIF2AK2, ECM1,
IFNA1, TERF2, SNCG, NCR3LG1, LDOC1, SUOX, TLR2, KRT18, MRC2, MRGPRX1, SLC16A1, CD40, EFNA1, HSP90AB1, PRKAA2, ING2, HAVCR2, CHRNA3, XIAP, THBS2, BHLHE23, VANGL1, IL17RA, ASIP, PTGDS,
PERP, HSPE1, ESR2, SIRT4, SOCS3, HIF1AN, DRG1, HK2, OPA3, ITGA4, SHBG, CHFR, MCTS1, FAM168A, CDO1, PTK7, RIPK4, SEMA3F, ITGA2, NOC2L, NRAS, NGF, KRT20, DEFB1, GABPA,
GRN, AP2A1, SCGB3A1, RAD21, NNMT, SMAD2, CDKN2B, VOPP1, TOM1L1, FXYD5, HOXD9, DSG1, UGT1A7, FBXW7, APOE, PTK2B, GPR151, ZNF582, CRNN, PTGS2, CARD9, GREM1, FBP1, PGAM1, EPHB4,
CCR2, CNOT8, GPC1, CABIN1, NFIB, KRT1, APOB, S100A1, SERPINF2, MZF1, UGT1A9, CCN4, PRKCB, FADD, CCL18, SKP2, F2RL3, IFI27, GZMB, EMX2, NR1I2, MAPRE1, PRKDC, NR2C2, ST14,
CYP2J2, MCPH1, KNSTRN, GEMIN4, XPA, CLU, ADA, SCO2, MAU2, SLC35F2, MAPK6, PRAME, CP, ROMO1, JAG1, ZNF639, AICDA, GINS2, ATG4B, LIN28B, IRF6, CD28, LPAR3, MRE11, MAGEA4,
SFTPA1, NDUFA13, SCARA5, SOX1, KHSRP, S100A11, PDGFRL, SUZ12, LPP, LGALS7, SGK1, PIK3CB, RMDN3, TUSC3, MAP2K7, KRT10, CAT, TRIP10, GPX1, CCR1, LOX, NME1-NME2, SOX10, HDAC9, BHLHE22,
SPAG9, SF3B6, LMNA, EPB41L3, ARHGAP24, IL6, ICAM5, TK1, MSN, CXCL11, MCM2, SYVN1, MUC5AC, RHOH, RAF1, TBXT, CYP2A6, PKP1, KLF6, OLFM3, TMIGD2, NLRP1, S100B, BRD2, PRPF31,
GALR1, LOXL2, LDHB, BSG, RAB6A, BRD7, IL1B, IVL, NTRK1, SEC62, DEF8, CSTA, SOX14, GPAA1, VEGFC, MCM3, F9, GPC3, SFTPA2, SIAH1, USP7, CRP, BCAR1, FGF19, TREX2,
CCL17, LGALS1, ACTB, S100A8, AKIRIN2, RAD18, NACC1, CELSR3, ATP2A3, NIPBL, FOXP1, NDRG1, CASP9, SPINT1, FOXC1, RARRES2, ASPRV1, TMC6, DKK1, APC, WRN, IL4, SP1, NANS, LTO1,
LYPD3, KLF4, SCYL1, G3BP1, AQP5, PRTFDC1, CD82, RHOB, SLIT3, KCP, ABO, NR2E1, HLA-G, FOXM1, FCGR3A, GTF2E2, TACSTD2, RAB23, EPO, PLAU, TSPAN1, CXADR, ZNF300, OXER1, WNT1,
CSF1, PXN, NTS, OTX2, PSTPIP1, CEBPB, CNOT7, HDAC6, SKI, FLII, TFAP2A, IRF3, PCLAF, CMTM3, NBN, FOXO3, IL33, NME1, MUC7, RNF19A, ING1, VCP, KRT15, CXCL5, ADH4,
ROCK2, VTCN1, NDUFAF2, ST8SIA4, IL10, S100A7, CASP3, ANKS1B, BRCA1, BNC1, PCYT1A, ITGAV, NOX1, KL, SEMA4D, POU2F1, ARHGDIA, RIPK1, IRF1, CADM1, B3GAT1, MUTYH, BAG3, PTRH2, CDCA2,
POTEF, MDM2, CCHCR1, SCNN1G, RHOC, AKR1C3, ARSF, TIMP1, PCGF2, TLE1, CREB1, DSPP, STOML2, CAMK2A, REST, H4C8, KISS1, PTMA, PYCARD, ROBO3, ZNF35, TRIM29, H2AX, ATG16L1, PLAAT4,
PLK2, CRABP1, IL13, CTAG2, APOBEC3B, LMO4, MXI1, AIMP2, SPRN, CCL3, TPM2, DDX60, ZBTB7A, ADAM10, NOTCH2, HLA-C, SLC19A1, MT-CO2, ACVR1B, PROS1, TSC2, CPQ, TFAM, PFN1, IDO1,
PINK1, ERBB2, CAP1, PDLIM7, CSHL1, ITGAX, CTC1, S100A7A, RABGEF1, AKT1, FOSL1, CFTR, TRIB1, FOXE1, MICA, RNF2, MMP11, FOLR1, CDK5R2, NFE2L2, SLC9A9, TIMP2, NEIL1, NAMPT, CD46,
ERG, SLC2A13, SFXN1, CLDN3, SPINK5, TLN1, PDCD1LG2, KLK6, NDRG2, SQSTM1, GALNT2, RAB2A, OPA1, L1CAM, DLL1, SUB1, PMS1, PLK1, ANGPT2, SIRT3, TNFSF9, TKTL1, GSDMB, MMP26, RAC1,
CAV2, CENPH, TEAD4, PDPN, GRIN2B, TRIT1, REG1B, SLC7A5, EREG, CLIC1, EGFR, RIPK3, ANGPTL4, RPP14, SMG1, E2F4, VIPR1, ABCB1, SPRR1A, AKR1A1, CLEC10A, SPHK1, DNMT3A, IGFBP3, HSPD1,
CHAF1B, IST1, HSPA8, KEAP1, ELMO1, ICAM3, TNFRSF13B, TNFRSF1B, PVR, HGF, TNFRSF10B, EVX2, SRRM2, SULF2, CHRNA1, MOK, PTHLH, HDAC1, KRT17, SBNO1, ZFX, CDX2, ERCC3, PDE5A, ATN1,
CXCL12, HLA-DQB1, SLC2A1, SLC52A3, CALR, NAT2, SIRT1, PRB2, DDC, GORASP1, DLX1, HPSE2, ZNF577, RBL2, PIDD1, XBP1, GJB2, HSPB3, IL19, TGM3, FASLG, TOP2A, UGT1A1, HEATR3, CTAG1A,
TERF2IP, ADM, LYPD5, GAL, IKBKB, WNT4, CA9, ALOX15, TLR1, CCL2, LUM, MMP14, ACKR4, TET1, GRAP2, KRAS, XRCC2, WNT5B, CYP1A1, HCLS1, SYNE1, FCER2, CTSB, HK1, UNG,
RASSF2, PRKCI, MARK2, CGB3, NME2, LTF, PLPP2, PPP1CA, MSMB, PPFIA1, IMP3, ING4, GOLM1, SOD1, HSPB2, AP2M1, TNFRSF1A, HNRNPD, SPRY2, FLT1, CAV1, MYDGF, LY6K, TGFBR3, KRT8,
TCHHL1, CYBA, CARD18, DYNLL1, TLR4, MMP23B, PDIA3, FGFR4, CALCR, CEACAM7, STIM1
